11823860-SuppTable2
Homo sapiens, Harmonizome dataset GeneSigDB Published Gene Signatures

Study: PMID:11823860
Link: http://genesigdb.org/genesigdb/signaturedetail.jsp?signatureId=11823860-SuppTable2
Set type: PubMedID
Association: gene-PubMedID associations by PubMedID of publication reporting gene signature
Measurement: association by data aggregation

Genes (190):
ACADS, ADGRG6, ADM, AGFG1, ALDH4A1, ALDH6A1, AP2B1, ARMC1, ASNS, ASPM, ATAD2, AURKA, B3GALNT2, BBC3, BIRC5, BNIP3, BTG2, BUB1, C11orf96, C1orf198, CA9, CCDC74B, CCN4, CCNB2, CCNE2,
CCSAP, CD163L1, CDC25B, CDC42BPA, CDCA7, CDK16, CENPA, CENPF, CENPN, CENPU, CHPT1, CIRBP, CKS2, CMC2, COL4A2, COXFA4L2, CP, CSKMT, CTPS1, CTSV, DCK, DEGS1, DENND11, DEPDC1, DHX58,
DIAPH3, DLGAP5, DTL, EBF4, ECI2, ECT2, ELAPOR1, ELMOD3, ERGIC1, ESM1, EVL, EXT1, EZH2, FBP1, FBXO16, FBXO5, FGD6, FGF18, FLT1, FUT8, GBE1, GCN1, GGH, GMPS, GNAZ,
GPR180, GPSM2, GSDMD, GSTM3, HACD2, HJURP, HMGB3, IGFBP5, INAVA, INPP5J, INTS7, IP6K2, IQCN, IVNS1ABP, KIAA1217, KIF14, KIF21A, KIF3B, KRT18, LAMP5, LETMD1, LIN9, LPCAT1, LRP12, LYPD6,
MAD2L1, MAPRE2, MATN3, MCCC1, MCM6, MELK, MGAT4A, MLLT10, MMP9, MRPL13, MS4A7, MSANTD3, MTDH, MTMR2, MYLIP, MYRIP, NDC80, NDRG1, NEO1, NIPA1, NMB, NMU, NUSAP1, ORC6, OXCT1,
PALM2AKAP2, PAQR3, PCSK6, PDIA4, PEX12, PFKP, PGK1, PIMREG, PIR, PITRM1, PLAAT1, PLEKHA1, PRAME, PRC1, PSMD2, PSMD7, PTDSS1, QDPR, QSER1, QSOX2, RAB27B, RAB6B, RAD21, RAI2, RASL11B,
RBP3, RFC4, RHBDF2, RILPL2, RPS4X, RRAGD, RRM2, RUNDC1, SACS, SCUBE2, SDSL, SEC14L2, SERF1A, SKA3, SLC2A3, SLC7A1, SMC4, SMIM5, SPC25, SPEF1, STK3, STK32B, STMN1, STX1A, SYNCRIP,
TBC1D9, TBX3, TFRC, TGFB3, TK1, TMEM25, TMEM45A, TMEM74B, TRIP13, TSPYL5, UCHL5, VEGFA, ZG16B, ZNF385B, ZNF627
